Compound: CHLOROPHACINONE
Species: Homo sapiens
Database: DSigDB
Evidence: PubChem bioassay activity

Targets (8):
- PPARG (peroxisome proliferator activated receptor gamma)
- NFE2L2 (NFE2 like bZIP transcription factor 2): Potency 54.4827 uM
- ESR1 (estrogen receptor 1): Ratio Potency (uM) 5.28725 uM; Potency 5.4941 uM
- NR3C1 (nuclear receptor subfamily 3 group C member 1): Potency 12.2998 uM
- NR1H4 (nuclear receptor subfamily 1 group H member 4): Potency 17.3739 uM
- PPARD (peroxisome proliferator activated receptor delta)
- CYP19A1 (cytochrome P450 family 19 subfamily A member 1): Potency 54.4827 uM
- AR (androgen receptor): Potency 15.3553 uM
